GO term: endocardium morphogenesis
Species: Mus musculus
Database: Gene Ontology annotations
Description: The process in which the anatomical structure of the endocardium is generated and organized. The endocardium is an anatomical structure comprised of an endothelium and an extracellular matrix that forms the innermost layer of tissue of the heart, and lines the heart chambers.
Identifier: GO:0003160
Parent terms: is a anatomical structure morphogenesis; part of endocardium development
Child terms with annotated genes: endocardium formation (4)
Aspect: biological process
Evidence codes: IEP expression pattern; IMP mutant phenotype; TAS traceable author statement

Genes annotated directly (3):
- Notch1 (notch 1): involved in, IEP PMID:16025100; IMP PMID:20890042
- Rbpj (recombination signal binding protein for immunoglobulin kappa J region): involved in, IMP PMID:14701881
- Angpt1 (angiopoietin 1): involved in, TAS PMID:20299672

Further genes annotated to more specific terms (4):
Ovol2, Prox1, Sox17, Sox18
